# ZNF763 (zinc finger protein 763)

Organism: Homo sapiens
Source: ChEA3, Enrichr query co-occurrence library
Content: the 300 genes that most often appear with the factor in gene lists submitted for enrichment analysis

Co-occurring genes (299):
EGR1, ZNF700, ZNF844, ZNF563, ZNF441, ZNF83, ZNF91, HOOK2, CXCL10, CADPS2, ZNF439, HHAT, ZNF433, ZNF493, BHLHE40, ZNF69, COLEC11, FOS, ZNF440, NCOA3, DDIT4, FOSB, HOOK1, ZNF491, TXNIP,
TP53INP1, ITM2C, HECA, CHD6, ZNF709, ZNF594, ZNF44, ZNF682, KLF4, CEMIP2, ZNF442, PDPK1, CREBRF, ZNF823, CFLAR, PXDN, BTG2, TRAF3, DLEC1, AURKB, SLFN5, SERPINB8, SMIM29, ZNF253, ARHGAP42,
ZNF600, ZNF404, EFNA2, PIGU, ZNF546, PCDHGA5, ZMAT1, ZNF846, PLPPR3, NEURL1, ZNF117, KLF6, ABCB1, ZNF606, ZNF14, MEIS1, BCL11A, ZNF136, CYP21A2, ZNF345, ZNF610, LRIG1, TENT5C, PCDHB16, ARRDC3,
CTDSP2, AKAP12, BCL6, ZNF571, RIGI, CCNG2, KRCC1, HOOK3, ARID5B, TCF7L2, ZNF160, BMF, JUN, NRP1, ARRDC4, TRANK1, OSER1, ZNF608, IFI44L, AHNAK, GDF15, VSIG2, CREB5, FOXP1, CDKN1C,
ID2, EPSTI1, ZNF429, ZNF680, PPP1R15A, DDR2, MELTF, FZD9, DUSP12, ZNF577, ZFP14, PKN1, ZBTB16, NDRG1, ATF3, LPAR1, ANTXR2, CHEK2, YPEL2, ZNF528, ZNF780B, RIPOR2, DHRS3, DDX60, TSC22D3,
KLHL24, JUNB, GADD45B, SLC2A3, SYTL2, FGFR1, ZNF540, PTP4A3, THBS1, IGF1R, ZNF793, IFI44, N4BP2L2, IRF7, CXCL8, ZNF300, ZNF266, MDK, ABCA1, ADM, SETBP1, ZNF432, ZNF607, ZNF43, XAF1,
ZNF708, ZEB2, HERC5, CHD9, GSTA4, ZNF564, ZNF443, ZSCAN18, IRS2, KLF12, PCMTD1, MRTFA, NFIA, MLF2, EFNB2, LGALS12, CELSR1, CDKN1A, SLC16A14, DMTF1, SORL1, PGF, CEBPD, GATD3, ZNF737,
ZNF627, CDKN2AIP, PRKCSH, CPAMD8, RHOB, IFIT1, ZNF382, RNF141, ZNF248, NR4A1, PBXIP1, ZFP30, SMCHD1, LCOR, ZNF420, ZNF780A, ZNF506, SAMD9, PTGS2, NOTCH1, SRGAP1, CITED2, GNPDA1, CLK4, SATB2,
RHOU, ETS1, SOCS2, ZNF625, ZNF85, ZNF329, SULF2, NFIX, PCDH9, EGR3, MALAT1, CLHC1, ZNF790, ZNF415, ATP9A, ZFHX3, ZNF711, SENP7, IFIT3, ZNF224, NREP, CCN2, EFHC1, AFF3, TNS1,
TTC28, TACC1, EFEMP2, ZNF141, SGK3, ZC3H6, ID3, SAMD9L, TPM1, SGK1, PIK3IP1, GMPR, RNF144B, MTSS1, PMAIP1, ZNF699, ZNF681, CXCR4, FMO4, NR4A2, MAFB, SLC7A11, DUSP6, KCTD12, SPEF2,
FEM1C, ZNF792, ZNF33B, ZNF704, ZNF254, ZNF426, ZNF808, ZNF292, AUTS2, HMOX1, ICAM1, UTRN, ZNF226, DEPP1, ZNF568, ZNF880, PRNP, BACH2, ERRFI1, FRY, XYLT1, TLR3, DPYSL2, ZFP2, EDN1,
PLK2, ZNF788P, ZNF223, ZNF287, ATOSA, ISG20, CD44, CCDC146, FXYD6, EPM2AIP1, AHR, SREK1, RCBTB2, ABAT, YPEL1, NRIP1, SATB1, TRIM36, DUSP5, ZNF585B, ZNF615, ZNF514, ZNF302, ZNF93
